Organism: Xenopus laevis
Source: Alliance of Genome Resources disease annotations
Evidence codes: IEA electronic annotation

Associated genes (4):
- htra1.L (htra serine peptidase 1 L homeolog): implicated via orthology, IEA based on HTRA1 (Hsa)
- htra1.S (htra serine peptidase 1 S homeolog): implicated via orthology, IEA based on HTRA1 (Hsa)
- prph2.L (peripherin 2 (retinal degeneration, slow) L homeolog): implicated via orthology, IEA based on PRPH2 (Hsa)
- prph2.S (peripherin 2 (retinal degeneration, slow) S homeolog): implicated via orthology, IEA based on PRPH2 (Hsa)

Further genes annotated to more specific terms (4):
ctnna1.L, ctnna1.S, mapkapk3.L, mapkapk3.S

Disease: patterned macular dystrophy
A macular degeneration characterized by abnormal accumulation of lipofuscin in the retinal pigment epithelium in a distinct pattern, patterns include; reticular ('fishnet-like'), macroreticular ('spider-shaped'), and butterfly-shaped.
Identifier: DOID:0060863
Synonyms: butterfly dystrophy of retinal pigment epithelium; butterfly-shaped pigmentary macular dystrophy; butterfly-shaped pigment dystrophy of the fovea; patterned dystrophy of retinal pigment epithelium
Parent terms: is a dystrophies primarily involving the retinal pigment epithelium; is a macular degeneration
Child terms with annotated genes: patterned macular dystrophy 2 (2); patterned macular dystrophy 3 (2); patterned macular dystrophy 1 (2)
